Organism: Rattus norvegicus
Source: miEAA, miRBase Family precursor

microRNAs (2):
rno-mir-203a, rno-mir-203b

microRNA set: mir-203
